Compound: PD228675
Species: Homo sapiens
Database: Probes & Drugs

Targets (9):
- ALDH1A1 (aldehyde dehydrogenase 1 family member A1): biochemical pActivity 4.45
- AMPC: biochemical pActivity 4.25
- GAA (alpha glucosidase): biochemical pActivity 4.35
- HPGD (15-hydroxyprostaglandin dehydrogenase): biochemical pActivity 4.6
- HSD17B10 (hydroxysteroid 17-beta dehydrogenase 10): biochemical pActivity 4.45
- KDM4E (lysine demethylase 4E): biochemical pActivity 4.55
- L3MBTL1 (L3MBTL histone methyl-lysine binding protein 1): biochemical pActivity 5.45
- LMNA (lamin A/C): biochemical pActivity 4.65
- TSHR (thyroid stimulating hormone receptor): biochemical pActivity 4.4
